# secondary shoot formation (GO:0010223)

Organism: Arabidopsis thaliana
Source: miEAA, GO Annotations indirect mature

microRNAs (2):
ath-miR164a ath-miR164b-5p
